microRNA set: diadenosine tetraphosphate biosynthetic process (GO:0015966)
Species: Rattus norvegicus
Database: miEAA, GO Annotations indirect mature

microRNAs (1):
rno-miR-290
